# negative regulation of rRNA processing (GO:2000233)

Organism: Mus musculus
Source: miEAA, GO Annotations indirect mature

microRNAs (1):
mmu-miR-335-3p
